neuromuscular synaptic transmission
Mus musculus, Gene Ontology annotations

The process of synaptic transmission from a neuron to a muscle, across a synapse.

Identifier: GO:0007274
Parent terms: is a chemical synaptic transmission
Child terms with annotated genes: synaptic transmission involved in micturition (4)
Aspect: biological process
Evidence codes: IBA biological aspect of ancestor; IDA direct assay; IEA electronic annotation; IGI genetic interaction; IMP mutant phenotype; ISO sequence orthology; ISS sequence or structural similarity

Genes annotated directly (20):
- Adarb1 (adenosine deaminase, RNA-specific, B1): acts upstream of or within, IMP PMID:20826656
- Cacna1a (calcium channel, voltage-dependent, P/Q type, alpha 1A subunit): acts upstream of or within, IMP (occurs in diaphragm) PMID:10686170; IMP (occurs in phrenic nerve) PMID:10686170
- Cd24a (CD24a antigen): acts upstream of or within, IGI with Mylk2 (occurs in skeletal musculature) PMID:16606832; IMP (occurs in skeletal musculature) PMID:16606832
- Chat (choline O-acetyltransferase): acts upstream of or within, IMP PMID:12441053 | involved in, IBA
- Chrm1 (cholinergic receptor, muscarinic 1, CNS): involved in, ISO; IEA
- Chrna1 (cholinergic receptor nicotinic alpha 1 subunit): acts upstream of or within, ISO | involved in, IBA
- Chrnb1 (cholinergic receptor nicotinic beta 1 subunit): involved in, IEA; ISO
- Egr3 (early growth response 3): acts upstream of or within, IMP PMID:11978828
- Etv5 (ets variant 5): acts upstream of or within, IMP (occurs in diaphragm) PMID:17785180
- Kif1b (kinesin family member 1B): involved in, IMP PMID:11389829
- Large1 (LARGE xylosyl- and glucuronyltransferase 1): acts upstream of or within, IDA PMID:23222475; IMP PMID:23222475
- Mylk2 (myosin, light polypeptide kinase 2, skeletal muscle): acts upstream of or within, IGI with Cd24a (occurs in skeletal musculature) PMID:16606832; IMP (occurs in skeletal musculature) PMID:16606832
- Ntf3 (neurotrophin 3): acts upstream of or within, IDA PMID:11978828
- P2rx2 (purinergic receptor P2X, ligand-gated ion channel, 2): acts upstream of or within, IMP (occurs in alimentary system) PMID:12937291; IMP (occurs in small intestine) PMID:12937291
- P2rx3 (purinergic receptor P2X, ligand-gated ion channel, 3): acts upstream of or within, IMP (occurs in alimentary system) PMID:12813150; IMP (occurs in small intestine) PMID:12813150
- Rab3a (RAB3A, member RAS oncogene family): acts upstream of or within, IMP (occurs in embryo) PMID:11359932
- Slc5a7 (solute carrier family 5 (choline transporter), member 7): acts upstream of or within, IMP (occurs in sternomastoid) PMID:15173594 | involved in, IBA
- Stac3 (SH3 and cysteine rich domain 3): involved in, ISS; IEA; ISO
- Stxbp1 (syntaxin binding protein 1): acts upstream of or within, IMP PMID:17110441
- Vps54 (VPS54 GARP complex subunit): involved in, IMP PMID:24349357

Genes annotated directly: involved in, IBA (8):
- Fchsd1 (FCH and double SH3 domains 1)
- Chrna5 (cholinergic receptor, nicotinic, alpha polypeptide 5)
- Fchsd2 (FCH and double SH3 domains 2)
- Chrna6 (cholinergic receptor, nicotinic, alpha polypeptide 6)
- Chrna3 (cholinergic receptor, nicotinic, alpha polypeptide 3)
- Chrna4 (cholinergic receptor, nicotinic, alpha polypeptide 4)
- Chrnb3 (cholinergic receptor, nicotinic, beta polypeptide 3)
- Chrna2 (cholinergic receptor nicotinic alpha 2 subunit)

Further genes annotated to more specific terms (3):
Chrnb2, Chrna7, Chrnb4
